# Atg12 activating enzyme activity

Organism: Rattus norvegicus
Source: Gene Ontology annotations
Aspect: molecular function
Evidence codes: IBA biological aspect of ancestor; ISO sequence orthology; ISS sequence or structural similarity

Catalysis of the activation of the small ubiquitin-related modifier APG12, through the formation of an ATP-dependent high-energy thiolester bond.

Genes annotated directly (1):
- Atg7 (autophagy related 7): enables, IBA; ISO; ISS PMID:20723759

Identifier: GO:0019778
Parent terms: is a ubiquitin-like modifier activating enzyme activity
